GO term: protein destabilization
Species: Mus musculus
Database: Gene Ontology annotations
Description: Any process that decreases the stability of a protein, making it more vulnerable to degradative processes or aggregation.
Identifier: GO:0031648
Synonyms: negative regulation of protein stability; protein destabilisation
Parent terms: is a regulation of protein stability
Aspect: biological process
Evidence codes: IDA direct assay; IEA electronic annotation; IGI genetic interaction; IMP mutant phenotype; ISO sequence orthology; ISS sequence or structural similarity

Genes annotated directly (32):
- Bmp2 (bone morphogenetic protein 2): acts upstream of or within, IDA PMID:15322112; IGI with Id1 PMID:15322112
- Ccdc88c (coiled-coil domain containing 88C): involved in, IMP PMID:14750955
- Chfr (checkpoint with forkhead and ring finger domains): acts upstream of or within, IDA PMID:22285184
- Clec16a (C-type lectin domain family 16, member A): involved in, IMP PMID:36822331
- Commd1 (COMM domain containing 1): acts upstream of or within, IMP PMID:17371845
- Ctsh (cathepsin H): involved in, IMP PMID:17500053; IEA; ISO
- Dazap2 (DAZ associated protein 2): involved in, ISS; IEA; ISO
- Derl1 (Der1-like domain family, member 1): involved in, ISS; IEA; ISO
- Fbxl3 (F-box and leucine-rich repeat protein 3): involved in, IMP PMID:23616524
- Fbxo4 (F-box protein 4): acts upstream of or within, IMP PMID:21911473
- Fbxw7 (F-box and WD-40 domain protein 7): acts upstream of or within, IDA PMID:18625840
- Gga3 (golgi associated, gamma adaptin ear containing, ARF binding protein 3): involved in, ISS; IEA; ISO
- Hdac6 (histone deacetylase 6): involved in, IMP PMID:24882211
- Htt (huntingtin): involved in, ISO; IEA
- Id1 (inhibitor of DNA binding 1, HLH protein): acts upstream of or within, IDA PMID:15322112; IGI with Bmp2 PMID:15322112
- Kdm8 (lysine (K)-specific demethylase 8): involved in, IMP PMID:30500822; IEA; ISO
- Mylip (myosin regulatory light chain interacting protein): involved in, IDA PMID:19520913
- Nr1d1 (nuclear receptor subfamily 1, group D, member 1): involved in, IMP PMID:27686098
- Pin1 (peptidyl-prolyl cis/trans isomerase, NIMA-interacting 1): involved in, IDA PMID:30893596
- Prkdc (protein kinase, DNA activated, catalytic polypeptide): acts upstream of or within, IDA PMID:15194694
- Prkn (parkin RBR E3 ubiquitin protein ligase): involved in, IMP (has input Ctnnb1; occurs in midbrain; part of negative regulation of neuron apoptotic process) PMID:19591802; ISS; IEA; ISO
- Rnf139 (ring finger protein 139): involved in, ISS; ISO
- Rnf5 (ring finger protein 5): acts upstream of or within, IDA PMID:23093945
- Serf1 (small EDRK-rich factor 1): involved in, IEA
- Siah1a (siah E3 ubiquitin protein ligase 1A): involved in, ISO; IEA
- Sirt1 (sirtuin 1): involved in, IDA PMID:17936707
- Sirt6 (sirtuin 6): involved in, IMP PMID:20141841; ISS; IEA; ISO
- Src (src proto-oncogene, non-receptor tyrosine kinase): involved in, IMP PMID:25259869
- Trim21 (tripartite motif-containing 21): involved in, ISS; ISO
- Utp25 (UTP25 small subunit processome component): involved in, ISS; ISO
- Vps35 (VPS35 retromer complex component): involved in, IMP (occurs in dopaminergic neuron; occurs in adult organism; occurs in substantia nigra pars compacta; has input Snca) PMID:26203154
- Xbp1 (X-box binding protein 1): involved in, IMP PMID:24753614; ISS; ISO

Genes annotated directly: involved in, ISO (20):
Btrc Cdkn2a Crebbp D2hgdh Ep300 Fbxw11 Iapp Igtp Irgm1 Irgm2 Isoc2a Isoc2b Mtmr1 Mtor Pex2 Plk1 Rad23a Serf2 Siah1b Snca

Genes annotated directly: involved in, IEA; ISO (9):
- Mdm2 (MDM2 proto-oncogene)
- Gsn (gelsolin)
- Mul1 (mitochondrial ubiquitin ligase activator of NFKB 1)
- Sox17 (SRY (sex determining region Y)-box 17)
- Capn3 (calpain 3)
- Prnp (prion protein)
- Cul3 (cullin 3)
- Cdc73 (cell division cycle 73, Paf1/RNA polymerase II complex component)
- Senp2 (SUMO/sentrin specific peptidase 2)

Genes annotated directly: acts upstream of or within, ISO (4):
Flcn, Fnip1, Prkaa1, Rragc
